tRNA modification
Xenopus tropicalis, Gene Ontology annotations

The covalent alteration of one or more nucleotides within a tRNA molecule to produce a tRNA molecule with a sequence that differs from that coded genetically.

Identifier: GO:0006400
Parent terms: is a tRNA processing; is a RNA modification
Child terms with annotated genes: tRNA wobble base modification (22); tRNA dihydrouridine synthesis (4); tRNA threonylcarbamoyladenosine modification (5); charged-tRNA amino acid modification (2); tRNA methylation (27); tRNA pseudouridine synthesis (4); wybutosine biosynthetic process (4); tRNA thio-modification (6); tRNA methylthiolation (1); tRNA acetylation (1); mitochondrial tRNA modification (5); regulation of translational initiation by tRNA modification (1)
Aspect: biological process
Evidence codes: IBA biological aspect of ancestor; IEA electronic annotation; ISS sequence or structural similarity

Genes annotated directly (5):
- dtwd1 (DTW domain containing 1): acts upstream of or within, ISS; IEA
- mettl1 (methyltransferase 1, tRNA methylguanosine): acts upstream of or within, IEA; ISS
- qtman (queuosine-tRNA mannosyltransferase): acts upstream of or within, ISS | involved in, IBA
- thumpd1 (THUMP domain containing 1): acts upstream of or within, IEA | involved in, IBA
- trit1 (tRNA isopentenyltransferase 1): acts upstream of or within, IEA | involved in, IBA

Genes annotated directly: acts upstream of or within, IEA (11):
cdk5rap1 cdkal1 dtwd2 gtpbp3 kti12 qtrt1 qtrt2 thg1l trmt9b trmt9bl tyw2

Genes annotated directly: involved in, IBA (4):
elp5, trub1, wdr4, qng1

Further genes annotated to more specific terms (54):
- elp4 (elongator acetyltransferase complex subunit 4)
- tp53rk (TP53 regulating kinase)
- ctu2 (cytosolic thiouridylase subunit 2)
- trmt13 (tRNA methyltransferase 13 homolog (S. cerevisiae))
- trmt10b (tRNA methyltransferase 10B)
- mto1 (mitochondrial tRNA translation optimization 1)
- nsun2 (NOP2/Sun RNA methyltransferase 2)
- elp1 (elongator acetyltransferase complex subunit 1)
- mettl6 (methyltransferase 6, tRNA N3-cytidine)
- trmt10a (tRNA methyltransferase 10A)
- LOC100492758 (thyroid adenoma-associated protein homolog)
- mpst (mercaptopyruvate sulfurtransferase)
- trmt5 (tRNA methyltransferase 5)
- ftsj1 (FtsJ RNA methyltransferase homolog 1)
- wdr6 (WD repeat domain 6)
- dalrd3 (DALR anticodon binding domain containing 3)
- tyw1 (tRNA-yW synthesizing protein 1 homolog)
- nat10 (N-acetyltransferase 10 (GCN5-related))
- pus3 (pseudouridine synthase 3)
- trmt61a (tRNA methyltransferase 61A)
- trmt6 (tRNA methyltransferase 6)
- dus3l (dihydrouridine synthase 3-like)
- LOC100490752 (tRNA pseudouridine synthase A)
- pusl1 (pseudouridine synthase like 1)
- trmt61b (tRNA methyltransferase 61B)
- urm1 (ubiquitin related modifier 1)
- alkbh8 (alkB homolog 8, tRNA methyltransferase)
- sepsecs (Sep (O-phosphoserine) tRNA:Sec (selenocysteine) tRNA synthase)
- dus4l (dihydrouridine synthase 4-like)
- onecut2 (one cut homeobox 2)
- osgep (O-sialoglycoprotein endopeptidase)
- osgepl1 (O-sialoglycoprotein endopeptidase-like 1)
- thumpd2 (THUMP domain containing 2)
- trmt44 (tRNA methyltransferase 44 homolog)
- elp2 (elongator acetyltransferase complex subunit 2)
- tarbp1 (TAR (HIV-1) RNA binding protein 1)
- lage3 (L antigen family member 3)
- tprkb (TP53RK binding protein)
- pus1 (pseudouridylate synthase 1)
- ctu1 (cytosolic thiouridylase subunit 1)
- dus2 (dihydrouridine synthase 2)
- mettl1-B
- tyw5 (tRNA-yW synthesizing protein 5)
- adat2 (adenosine deaminase, tRNA-specific 2)
- trmu (tRNA mitochondrial 2-thiouridylase)
- alkbh1 (alkB homolog 1, histone H2A dioxygenase)
- lcmt2 (leucine carboxyl methyltransferase 2)
- thada (THADA, armadillo repeat containing)
- thumpd3 (THUMP domain containing 3)
- elp6 (elongator acetyltransferase complex subunit 6)
- mocs3 (molybdenum cofactor synthesis 3)
- dus1l (dihydrouridine synthase 1-like)
- elp3 (elongator acetyltransferase complex subunit 3)
- mtfmt (mitochondrial methionyl-tRNA formyltransferase)
